# gene set of breast cancer colombian

Organism: Homo sapiens
Source: Enrichr library Enrichr Users Contributed Lists 2020
Set type: gene lists contributed by users
Resource: https://maayanlab.cloud/Enrichr

Genes (17):
MSH3, NOTCH4, ERBB3, UPF3B, CD36, ATM, CHD8, TP53, MLH1, STAT6, ABCB4, EPHA1, NOTCH1, DPYD, PRPF8, CBLB, ESR1
